chd-type complex
Homo sapiens, Harmonizome dataset COMPARTMENTS Curated Protein Localization Evidence Scores

A SWI/SNF-type complex that contains a subunit from the CHD(Chromodomain helicase DNA-binding) family. The CHD family is characterized by two signature sequence motifs: tandem chromodomains located in the N-terminal region, and the SNF2-like ATPase domain located in the central region of the protein structure. (Gene Ontology, GO_0090545)

Set type: cellular component
Association: protein-cellular component associations by integrating evidence from manual literature curation
Measurement: association by literature curation

Genes (13):
GATAD2A, HDAC1, HDAC2, RBBP4, RBBP7, MTA2, CHD4, MBD3, CHD5, CHD3, CSNK2A1, MTA1, SALL1
